Organism: Homo sapiens
Source: miEAA, NPInter mature

microRNAs (3):
- hsa-miR-101-3p
- hsa-miR-188-3p
- hsa-miR-622

microRNA set: MED23
